positive regulation of single strand break repair (GO:1903518)
Rattus norvegicus, miEAA, GO Annotations indirect mature

microRNAs (2):
rno-miR-7a-5p, rno-miR-7b
